adenosquamous gallbladder carcinoma
Rattus norvegicus, Rat Genome Database disease ontology annotations

A gallbladder carcinoma that derives from squamous cells and gland-like cells.

Identifier: DOID:5627
Synonyms: adenosquamous carcinoma of gallbladder; adenosquamous carcinoma of the gallbladder
Parent terms: is a adenosquamous carcinoma; is a gallbladder carcinoma
Evidence codes: ISO sequence orthology

Genes annotated directly (2):
- Ddr2 (discoidin domain receptor tyrosine kinase 2): disease progression, ISO PMID:29043607
- Ifitm1 (interferon induced transmembrane protein 1): disease progression, ISO PMID:29043607
